GO term: regulation of photoreceptor cell axon guidance
Species: Danio rerio
Database: Gene Ontology annotations
Description: Any process that modulates the frequency, rate or extent of photoreceptor cell axon guidance.
Identifier: GO:2000289
Synonyms: regulation of photoreceptor cell axon pathfinding
Parent terms: is a regulation of axon guidance
Regulates: regulates photoreceptor cell axon guidance
Aspect: biological process
Evidence codes: IGI genetic interaction; IMP mutant phenotype

Genes annotated directly (2):
- plxnb3 (plexin B3): acts upstream of or within, IGI with ZFIN:ZDB-MRPHLNO-050906-3, ZFIN:ZDB-MRPHLNO-241211-1 PMID:38628398; IGI with ZFIN:ZDB-MRPHLNO-130827-1, ZFIN:ZDB-MRPHLNO-241211-1 PMID:38628398; IMP PMID:38628398
- sema3e (sema domain, immunoglobulin domain (Ig), short basic domain, secreted, (semaphorin) 3E): acts upstream of or within, IGI with ZFIN:ZDB-MRPHLNO-130827-1, ZFIN:ZDB-MRPHLNO-241211-1 PMID:38628398
